# platelet-type bleeding disorder 15

Organism: Xenopus tropicalis
Source: Alliance of Genome Resources disease annotations
Evidence codes: IEA electronic annotation

A blood platelet disease characterized by autosomal dominant inheritance of macrothrombocytopenia with little or no bleeding tendency and normal in vitro platelet function that has material basis in heterozygous mutation in the ACTN1 gene on chromosome 14q.

Associated genes (1):
- actn1 (actinin alpha 1): implicated via orthology, IEA based on ACTN1 (Hsa)

Identifier: DOID:0111053
Synonyms: BDPLT15; Bleeding disorder platelet type macrothrombocytopenia; MACROTHROMBOCYTOPENIA, AUTOSOMAL DOMINANT, ACTN1-RELATED
Parent terms: is a autosomal dominant disease; is a thrombocytopenia; is a blood platelet disease; is a Inherited Blood Coagulation Disease; is a Hemorrhage
